# 19341462-SuppTable2 (part 1 of 6)

Organism: Homo sapiens
Source: Enrichr library GeneSigDB
Set type: gene signatures transcribed from tables of published papers
Resource: https://pubmed.ncbi.nlm.nih.gov/22110038/

Genes (17106):
A1BG, A1CF, A2M, A2ML1, A4GALT, A4GNT, AAAS, AACS, AADAC, AADACL2, AADACL4, AADAT, AAGAB, AAK1, AAMDC, AAMP, AANAT, AAR2, AARD, AARS1, AARS2, AARSD1, AASDH, AASDHPPT, AASS,
AATF, ABAT, ABCA1, ABCA10, ABCA12, ABCA13, ABCA2, ABCA3, ABCA4, ABCA5, ABCA6, ABCA7, ABCA8, ABCA9, ABCB1, ABCB10, ABCB11, ABCB4, ABCB5, ABCB6, ABCB7, ABCB8, ABCB9, ABCC1, ABCC10,
ABCC11, ABCC12, ABCC13, ABCC2, ABCC3, ABCC4, ABCC5, ABCC6, ABCC8, ABCC9, ABCD1, ABCD2, ABCD3, ABCD4, ABCE1, ABCF1, ABCF2, ABCF3, ABCG1, ABCG2, ABCG4, ABCG5, ABCG8, ABHD1, ABHD10,
ABHD11, ABHD12, ABHD12B, ABHD13, ABHD14A, ABHD14B, ABHD15, ABHD16A, ABHD16B, ABHD17A, ABHD17B, ABHD18, ABHD2, ABHD3, ABHD4, ABHD5, ABHD6, ABHD8, ABI1, ABI2, ABI3, ABI3BP, ABITRAM, ABL1, ABL2,
ABLIM1, ABLIM2, ABLIM3, ABO, ABR, ABRA, ABRAXAS1, ABRAXAS2, ABT1, ABTB1, ABTB2, ABTB3, AC000068.5, AC000111.6, AC002055.4, AC002126.5, AC002472.8, AC002511.1, AC003070.2, AC003958.6, AC004086.1, AC004258.1, AC004381.6, AC004410.1, AC004471.1,
AC004837.3, AC004917.1, AC005013.6, AC005277.1, AC005301.5, AC005336.1, AC005582.1, AC005726.6, AC005774.2, AC005962.1, AC006116.2, AC006273.1, AC006293.3, AC007364.1, AC007383.6, AC008026.3, AC008073.5, AC008073.8, AC008074.1, AC008175.3, AC008686.1, AC008733.3, AC008740.5, AC009060.3, AC009171.3,
AC009365.3, AC009976.6, AC010170.1, AC010176.1, AC010619.1, AC010969.1, AC011330.8, AC011427.1, AC011472.1, AC011479.3, AC011498.1, AC011500.2, AC011740.3, AC012100.1, AC012621.2, AC012652.1, AC013271.3, AC013442.1, AC013461.1, AC013553.1, AC015976.3, AC020907.6, AC021066.1, AC021593.2, AC022007.5,
AC022098.2, AC022389.1, AC022596.1, AC023024.2, AC024270.1, AC024575.1, AC025647.3, AC027277.1, AC027667.2, AC044860.1, AC055839.2, AC062028.1, AC068473.1, AC069154.2, AC069234.1, AC069257.9, AC073264.5, AC073871.2, AC074130.1, AC078802.1, AC079612.1, AC079753.4, AC079789.2, AC090699.1, AC091196.1,
AC092028.4, AC092296.3, AC092375.1, AC093310.1, AC093323.3, AC093376.3, AC093393.1, AC098817.5, AC099524.1, AC100786.1, AC100803.1, AC104308.1, AC105210.2, AC107016.1, AC107983.3, AC108142.1, AC113191.2, AC113331.1, AC114273.1, AC114803.2, AC120024.1, AC126281.1, AC126323.4, AC130454.2, AC130686.6,
AC131180.1, AC131281.1, AC137834.2, AC138028.3, AC138894.2, AC183087.1, AC217771.1, ACAA1, ACAA2, ACACA, ACACB, ACAD8, ACAD9, ACADL, ACADM, ACADS, ACADSB, ACADVL, ACAN, ACAP1, ACAP2, ACAP3, ACAT1, ACBD3, ACBD4,
ACBD5, ACBD6, ACCS, ACCSL, ACD, ACE, ACE2, ACER1, ACER2, ACER3, ACHE, ACIN1, ACKR1, ACKR2, ACKR3, ACKR4, ACKR5, ACLY, ACMSD, ACO1, ACO2, ACOT11, ACOT12, ACOT13, ACOT2,
ACOT4, ACOT7, ACOT8, ACOT9, ACOX1, ACOX2, ACOX3, ACOXL, ACP1, ACP2, ACP3, ACP4, ACP5, ACP6, ACR, ACRBP, ACRV1, ACSBG1, ACSBG2, ACSF2, ACSF3, ACSL1, ACSL3, ACSL4, ACSL5,
ACSL6, ACSM1, ACSM2, ACSM2A, ACSM3, ACSM5, ACSM6, ACSS1, ACSS2, ACSS3, ACTA2, ACTB, ACTBL2, ACTC1, ACTG1, ACTG2, ACTL10, ACTL6A, ACTL6B, ACTL7A, ACTL8, ACTL9, ACTMAP, ACTN1, ACTN2,
ACTN3, ACTN4, ACTR10, ACTR1A, ACTR1B, ACTR2, ACTR3, ACTR3B, ACTR5, ACTR6, ACTR8, ACTRT1, ACTRT2, ACVR1, ACVR1B, ACVR1C, ACVR2A, ACVR2B, ACVRL1, ACY3, ACYP1, ACYP2, AD000671.3, AD000685.1, ADA,
ADA2, ADAD1, ADAD2, ADAM10, ADAM11, ADAM12, ADAM15, ADAM17, ADAM18, ADAM19, ADAM2, ADAM20, ADAM21, ADAM22, ADAM23, ADAM28, ADAM30, ADAM32, ADAM33, ADAM7, ADAM8, ADAM9, ADAMDEC1, ADAMTS1, ADAMTS10,
ADAMTS12, ADAMTS13, ADAMTS14, ADAMTS15, ADAMTS16, ADAMTS17, ADAMTS18, ADAMTS19, ADAMTS2, ADAMTS20, ADAMTS3, ADAMTS4, ADAMTS5, ADAMTS6, ADAMTS7, ADAMTS8, ADAMTS9, ADAMTSL1, ADAMTSL2, ADAMTSL3, ADAMTSL4, ADAMTSL5, ADAP1, ADAP2, ADAR,
ADARB1, ADARB2, ADAT1, ADAT2, ADAT3, ADCK1, ADCK2, ADCK5, ADCY1, ADCY10, ADCY2, ADCY3, ADCY4, ADCY5, ADCY6, ADCY7, ADCY8, ADCY9, ADCYAP1, ADCYAP1R1, ADD1, ADD2, ADD3, ADGRA1, ADGRA2,
ADGRA3, ADGRB1, ADGRB2, ADGRB3, ADGRD1, ADGRD2, ADGRE1, ADGRE2, ADGRE3, ADGRE5, ADGRF1, ADGRF2P, ADGRF3, ADGRF4, ADGRF5, ADGRG1, ADGRG2, ADGRG3, ADGRG4, ADGRG5, ADGRG6, ADGRG7, ADGRL1, ADGRL2, ADGRL3,
ADGRV1, ADH1A, ADH1B, ADH1C, ADH4, ADH5, ADH6, ADHFE1, ADI1, ADIG, ADIPOQ, ADIPOR1, ADIPOR2, ADIRF, ADISSP, ADK, ADM, ADM2, ADNP, ADNP2, ADO, ADORA1, ADORA2A, ADORA2B, ADORA3,
ADPGK, ADPRH, ADPRHL1, ADPRM, ADPRS, ADRA1A, ADRA1B, ADRA1D, ADRA2A, ADRA2B, ADRA2C, ADRB1, ADRB2, ADRB3, ADRM1, ADSL, ADSS1, ADSS2, ADTRP, AEBP1, AEBP2, AEN, AF205589.1, AFAP1, AFAP1L1,
AFAP1L2, AFDN, AFF1, AFF2, AFF3, AFF4, AFG1L, AFG2A, AFG2B, AFG3L2, AFM, AFMID, AFP, AFTPH, AGA, AGAP1, AGAP2, AGAP3, AGAP5, AGBL1, AGBL2, AGBL3, AGBL5, AGER, AGFG1,
AGFG2, AGGF1, AGK, AGL, AGMAT, AGMO, AGO1, AGO2, AGO3, AGO4, AGPAT1, AGPAT2, AGPAT3, AGPAT4, AGPAT5, AGPS, AGR2, AGR3, AGRN, AGRP, AGT, AGTPBP1, AGTR1, AGTR2, AGTRAP,
AGXT, AGXT2, AHCTF1, AHCY, AHCYL1, AHCYL2, AHDC1, AHI1, AHNAK, AHR, AHRR, AHSA1, AHSA2P, AHSG, AHSP, AICDA, AIDA, AIF1, AIF1L, AIFM1, AIFM2, AIFM3, AIG1, AIM2, AIMP1,
AIMP2, AIP, AIPL1, AIRE, AIRIM, AJAP1, AJUBA, AK1, AK2, AK3, AK3L1, AK5, AK7, AK8, AK9, AKAP1, AKAP10, AKAP11, AKAP12, AKAP13, AKAP14, AKAP17A, AKAP19, AKAP3, AKAP4,
AKAP5, AKAP6, AKAP7, AKAP8, AKAP8L, AKAP9, AKIP1, AKIRIN1, AKIRIN2, AKNA, AKNAD1, AKR1A1, AKR1B1, AKR1B10, AKR1C1, AKR1C3, AKR1C4, AKR1D1, AKR1E2, AKR7A2, AKR7A3, AKR7L, AKT1, AKT2, AKT3,
AKTIP, AL110118.1, AL117209.2, AL121935.1, AL133216.4, AL139023.1, AL161668.3, AL353588.1, AL353997.5, AL355985.1, AL360004.1, AL365214.2, AL450449.1, AL590410.1, AL591845.1, ALAS1, ALAS2, ALB, ALCAM, ALDH16A1, ALDH1A1, ALDH1A2, ALDH1A3, ALDH1B1, ALDH1L1,
ALDH2, ALDH3A1, ALDH3A2, ALDH3B1, ALDH3B2, ALDH4A1, ALDH5A1, ALDH6A1, ALDH7A1, ALDH8A1, ALDH9A1, ALDOA, ALDOB, ALDOC, ALG1, ALG10, ALG10B, ALG12, ALG13, ALG14, ALG1L1P, ALG2, ALG5, ALG6, ALG8,
ALK, ALKAL1, ALKAL2, ALKBH1, ALKBH2, ALKBH3, ALKBH4, ALKBH5, ALKBH6, ALKBH7, ALKBH8, ALLC, ALMS1, ALMS1P1, ALOX12, ALOX12B, ALOX15, ALOX15B, ALOX5, ALOX5AP, ALOXE3, ALPG, ALPI, ALPK2, ALPK3,
ALPL, ALPP, ALS2, ALS2CL, ALX1, ALX3, ALX4, AMBN, AMBP, AMBRA1, AMD1, AMDHD1, AMDHD2, AMELX, AMELY, AMER1, AMER2, AMER3, AMFR, AMH, AMHR2, AMIGO1, AMIGO2, AMMECR1, AMMECR1L,
AMN, AMN1, AMOT, AMOTL1, AMOTL2, AMPD1, AMPD2, AMPD3, AMPH, AMT, AMTN, AMY1B, AMY2A, AMY2B, AMZ1, AMZ2, ANAPC1, ANAPC10, ANAPC11, ANAPC13, ANAPC15, ANAPC16, ANAPC2, ANAPC4, ANAPC5,
ANAPC7, ANGEL1, ANGEL2, ANGPT1, ANGPT2, ANGPT4, ANGPTL1, ANGPTL2, ANGPTL3, ANGPTL4, ANGPTL5, ANGPTL6, ANGPTL7, ANK1, ANK2, ANK3, ANKDD1A, ANKEF1, ANKFN1, ANKFY1, ANKH, ANKHD1, ANKHD1-EIF4EBP3, ANKK1, ANKLE1,
ANKMY1, ANKMY2, ANKRA2, ANKRD1, ANKRD10, ANKRD11, ANKRD12, ANKRD13A, ANKRD13B, ANKRD13C, ANKRD13C-DT, ANKRD13D, ANKRD16, ANKRD17, ANKRD18A, ANKRD2, ANKRD20A1, ANKRD20A2P, ANKRD22, ANKRD23, ANKRD26, ANKRD27, ANKRD29, ANKRD30A, ANKRD33,
ANKRD34B, ANKRD35, ANKRD37, ANKRD39, ANKRD40, ANKRD40CL, ANKRD42, ANKRD44, ANKRD45, ANKRD46, ANKRD49, ANKRD50, ANKRD53, ANKRD54, ANKRD55, ANKRD6, ANKRD7, ANKRD9, ANKS1A, ANKS1B, ANKS3, ANKS4B, ANKS6, ANKZF1, ANLN,
ANO1, ANO10, ANO2, ANO3, ANO4, ANO5, ANO6, ANO7, ANO8, ANO9, ANOS1, ANP32A, ANP32B, ANP32CP, ANP32D, ANP32E, ANPEP, ANTKMT, ANTXR1, ANTXR2, ANXA1, ANXA10, ANXA11, ANXA13, ANXA2,
ANXA2R, ANXA3, ANXA4, ANXA5, ANXA6, ANXA7, ANXA8L1, ANXA9, AOAH, AOC1, AOC2, AOC3, AOPEP, AOX1, AP000550.1, AP000654.1, AP000708.1, AP000843.2, AP000926.1, AP001107.2, AP001266.1, AP002826.1, AP003115.1, AP003117.1, AP003355.2,
AP1AR, AP1B1, AP1G1, AP1M1, AP1M2, AP1S1, AP1S2, AP1S3, AP2A1, AP2A2, AP2B1, AP2M1, AP2S1, AP3B1, AP3B2, AP3D1, AP3M1, AP3M2, AP3S1, AP3S2, AP4B1, AP4E1, AP4M1, AP4S1, AP5M1,
AP5S1, APAF1, APBA1, APBA2, APBA3, APBB1, APBB1IP, APBB2, APBB3, APC, APC2, APCDD1, APCDD1L, APCS, APEH, APEX1, APEX2, APH1A, APH1B, API5, APIP, APLF, APLN, APLNR, APLP1,
APLP2, APMAP, APOA1, APOA2, APOA4, APOA5, APOB, APOBEC1, APOBEC2, APOBEC3A, APOBEC3B, APOBEC3C, APOBEC3D, APOBEC3F, APOBEC3H, APOBEC4, APOC1, APOC2, APOC3, APOC4, APOE, APOH, APOL1, APOL2, APOL3,
APOL4, APOL5, APOL6, APOLD1, APOM, APOO, APOOL, APP, APPBP2, APPL1, APPL2, APRG1, APRT, APTX, AQP10, AQP11, AQP12B, AQP2, AQP3, AQP4, AQP5, AQP6, AQP7, AQP8, AQP9,
AQR, AR, ARAP1, ARAP2, ARAP3, ARB2A, ARC, ARCN1, AREG, AREL1, ARF1, ARF3, ARF4, ARF5, ARF6, ARFGAP1, ARFGAP2, ARFGAP3, ARFGEF1, ARFGEF2, ARFGEF3, ARFIP1, ARFIP2, ARFRP1, ARG1,
ARG2, ARGFX, ARGLU1, ARHGAP1, ARHGAP10, ARHGAP11A, ARHGAP12, ARHGAP15, ARHGAP17, ARHGAP18, ARHGAP20, ARHGAP21, ARHGAP22, ARHGAP24, ARHGAP25, ARHGAP26, ARHGAP27, ARHGAP28, ARHGAP29, ARHGAP30, ARHGAP31, ARHGAP32, ARHGAP33, ARHGAP35, ARHGAP36,
ARHGAP39, ARHGAP4, ARHGAP42, ARHGAP45, ARHGAP5, ARHGAP6, ARHGAP9, ARHGDIA, ARHGDIB, ARHGEF1, ARHGEF10, ARHGEF10L, ARHGEF11, ARHGEF12, ARHGEF15, ARHGEF16, ARHGEF17, ARHGEF18, ARHGEF19, ARHGEF2, ARHGEF3, ARHGEF35, ARHGEF37, ARHGEF38, ARHGEF39,
ARHGEF4, ARHGEF5, ARHGEF6, ARHGEF7, ARHGEF9, ARID1A, ARID1B, ARID2, ARID3A, ARID3B, ARID3C, ARID4A, ARID4B, ARID5A, ARID5B, ARIH1, ARIH2, ARK2C, ARK2N, ARL1, ARL11, ARL13A, ARL13B, ARL14, ARL14EP,
ARL15, ARL17A, ARL2BP, ARL3, ARL4A, ARL4C, ARL4D, ARL5A, ARL5B, ARL6, ARL6IP1, ARL6IP4, ARL6IP5, ARL6IP6, ARL8A, ARL8B, ARL9, ARLN, ARMC1, ARMC10, ARMC12, ARMC2, ARMC5, ARMC6, ARMC7,
ARMC8, ARMC9, ARMCX1, ARMCX2, ARMCX3, ARMCX4, ARMCX5, ARMCX6, ARMH3, ARMH4, ARNT, ARNT2, ARPC1A, ARPC2, ARPC3, ARPC4, ARPC5, ARPC5L, ARPIN, ARPP19, ARR3, ARRB1, ARRB2, ARRDC1, ARRDC2,
ARRDC3, ARRDC4, ARSA, ARSB, ARSD, ARSF, ARSG, ARSH, ARSI, ARSJ, ARSK, ARSL, ART1, ART3, ART4, ART5, ARTN, ARV1, ARVCF, ARX, ASAH1, ASAH2, ASAP1, ASAP2, ASAP3,
ASB1, ASB10, ASB11, ASB12, ASB13, ASB15, ASB16, ASB17, ASB18, ASB2, ASB3, ASB4, ASB5, ASB6, ASB7, ASB8, ASB9, ASCC1, ASCC2, ASCC3, ASCL1, ASCL2, ASCL3, ASCL4, ASF1A,
ASF1B, ASGR1, ASGR2, ASH1L, ASH2L, ASIC1, ASIC2, ASIC4, ASIC5, ASIP, ASL, ASMT, ASMTL, ASNS, ASNSD1, ASPA, ASPDH, ASPH, ASPHD1, ASPHD2, ASPM, ASPN, ASPNAT, ASPRV1, ASPSCR1,
ASRGL1, ASS1, ASTE1, ASTL, ASTN1, ASTN2, ASXL1, ASXL2, ASZ1, ATAD1, ATAD2, ATAD3A, ATAD3B, ATAD5, ATAT1, ATCAY, ATE1, ATF1, ATF2, ATF3, ATF4, ATF5, ATF6, ATF6B, ATF7,
ATF7IP, ATF7IP2, ATG10, ATG101, ATG12, ATG13, ATG14, ATG16L1, ATG16L2, ATG2A, ATG2B, ATG3, ATG4A, ATG4B, ATG4C, ATG4D, ATG5, ATG7, ATG9A, ATG9B, ATIC, ATL1, ATL2, ATL3, ATM,
ATMIN, ATN1, ATOH1, ATOH7, ATOH8, ATOSA, ATOSB, ATOX1, ATP10A, ATP10D, ATP11A, ATP11AUN, ATP11B, ATP11C, ATP12A, ATP13A1, ATP13A2, ATP13A4, ATP13A5, ATP1A1, ATP1A2, ATP1A3, ATP1A4, ATP1B1, ATP1B2,
ATP1B3, ATP1B4, ATP23, ATP2A1, ATP2A2, ATP2A3, ATP2B1, ATP2B2, ATP2B3, ATP2B4, ATP2C1, ATP2C2, ATP4A, ATP4B, ATP5F1A, ATP5F1B, ATP5F1C, ATP5F1D, ATP5F1E, ATP5IF1, ATP5MC1, ATP5MC2, ATP5ME, ATP5MF, ATP5MG,
ATP5MJ, ATP5MK, ATP5PB, ATP5PD, ATP5PF, ATP6AP1, ATP6AP1L, ATP6AP2, ATP6V0A1, ATP6V0A2, ATP6V0A4, ATP6V0B, ATP6V0C, ATP6V0D1, ATP6V0D2, ATP6V0E1, ATP6V0E2, ATP6V1A, ATP6V1B1, ATP6V1B2, ATP6V1C1, ATP6V1C2, ATP6V1D, ATP6V1E1, ATP6V1E2,
ATP6V1F, ATP6V1G1, ATP6V1G3, ATP6V1H, ATP7A, ATP7B, ATP8A1, ATP8A2, ATP8B1, ATP8B2, ATP8B3, ATP8B4, ATP9A, ATP9B, ATPAF1, ATPAF2, ATPSCKMT, ATR, ATRAID, ATRIP, ATRN, ATRNL1, ATRX, ATXN1, ATXN10,
ATXN2, ATXN3, ATXN7, ATXN7L1, ATXN7L2, AUH, AUNIP, AUP1, AURKA, AURKAIP1, AURKB, AURKC, AUTS2, AVEN, AVIL, AVL9, AVP, AVPI1, AVPR1A, AVPR1B, AVPR2, AWAT1, AWAT2, AXDND1, AXIN1,
AXIN2, AXL, AZGP1, AZI2, AZIN1, AZIN2, AZU1, B2M, B3GALNT1, B3GALNT2, B3GALT1, B3GALT2, B3GALT5, B3GALT5-AS1, B3GALT6, B3GAT1, B3GAT2, B3GAT3, B3GLCT, B3GNT1, B3GNT3, B3GNT4, B3GNT5, B3GNT6, B3GNT7,
B3GNT8, B3GNT9, B4GALNT1, B4GALNT2, B4GALNT3, B4GALT1, B4GALT2, B4GALT3, B4GALT4, B4GALT5, B4GALT6, B4GALT7, B9D1, B9D2, BAALC, BAAT, BABAM1, BABAM2, BACC1, BACE1, BACE2, BACH1, BACH2, BAD, BAG1,
BAG2, BAG3, BAG4, BAG5, BAG6, BAHD1, BAIAP2, BAIAP2L1, BAIAP2L2, BAIAP3, BAK1, BAMBI, BANF1, BANF2, BANK1, BANP, BAP1, BARD1, BARHL1, BARHL2, BARX1, BARX2, BASP1, BATF, BATF2,
BATF3, BAX, BAZ1A, BAZ1B, BAZ2A, BAZ2B, BBC3, BBLN, BBOF1, BBOX1, BBS10, BBS12, BBS2, BBS4, BBS5, BBS7, BBS9, BBX, BCAM, BCAN, BCAP29, BCAP31, BCAR1, BCAR3, BCAS1,
BCAS2, BCAS3, BCAS4, BCAT1, BCAT2, BCCIP, BCDIN3D, BCHE, BCKDHB, BCKDK, BCL10, BCL11A, BCL11B, BCL2, BCL2A1, BCL2L1, BCL2L10, BCL2L11, BCL2L12, BCL2L13, BCL2L14, BCL2L15, BCL2L2, BCL3, BCL6,
BCL6B, BCL7A, BCL7B, BCL9, BCL9L, BCLAF1, BCLAF3, BCO1, BCO2, BCOR, BCORL1, BCR, BCS1L, BDH1, BDH2, BDKRB1, BDKRB2, BDNF, BDP1, BECN1, BEGAIN, BEND2, BEND4, BEND5, BEND6,
BEND7, BEST2, BEST3, BEST4, BET1, BET1L, BEX1, BEX3, BEX5, BFAR, BFSP1, BFSP2, BGN, BHLHE23, BHLHE40, BHLHE41, BHMT, BHMT2, BICD1, BICD2, BICDL1, BICRA, BICRAL, BID, BIK,
BIN1, BIN2, BIN3, BIRC2, BIRC3, BIRC5, BIRC6, BIRC7, BIVM, BKGD, BLCAP, BLID, BLK, BLM, BLMH, BLNK, BLOC1S1, BLOC1S2, BLOC1S3, BLOC1S4, BLOC1S5, BLOC1S6, BLTP2, BLTP3A, BLTP3B,
BLVRA, BLVRB, BLZF1, BMAL1, BMAL2, BMERB1, BMF, BMP1, BMP10, BMP15, BMP2, BMP2K, BMP3, BMP4, BMP5, BMP6, BMP7, BMP8A, BMP8B, BMPER, BMPR1A, BMPR1B, BMPR2, BMS1, BMX,
BNC1, BNC2, BNIP1, BNIP2, BNIP3L, BNIP5, BOC, BOD1, BOD1L1, BOK, BOLA1, BOLA2B, BOLA3, BOLL, BOP1, BORA, BORCS5, BORCS6, BORCS7, BPESC1, BPGM, BPHL, BPI, BPIFA1, BPIFA2,
BPIFA3, BPIFB1, BPIFB2, BPIFB3, BPIFB4, BPIFB6, BPIFC, BPNT1, BPNT2, BPTF, BPY2C, BRAF, BRAP, BRAT1, BRCA1, BRCA2, BRCC3, BRD1, BRD10, BRD2, BRD3, BRD4, BRD7, BRD8, BRD9,
BRDT, BRF1, BRF2, BRI3, BRI3BP, BRICD5, BRINP1, BRINP2, BRINP3, BRIP1, BRIX1, BRK1, BRME1, BRMS1, BRMS1L, BROX, BRPF1, BRPF3, BRS3, BRSK1, BRSK2, BRWD1, BRWD3, BSCL2, BSDC1,
BSG, BSN, BSND, BSPRY, BST1, BST2, BTAF1, BTBD1, BTBD10, BTBD16, BTBD2, BTBD3, BTBD6, BTBD7, BTBD8, BTBD9, BTC, BTD, BTF3, BTF3L4, BTG1, BTG2, BTG3, BTG4, BTK,
BTLA, BTN1A1, BTN2A1, BTN2A2, BTN3A1, BTN3A2, BTN3A3, BTNL2, BTNL3, BTNL8, BTNL9, BTRC, BUB1, BUB1B, BUB3, BUD13, BUD23, BUD31, BX276089.1, BYSL, BZW1, BZW2, C10orf120, C10orf53, C10orf55,
C10orf62, C10orf67, C10orf71, C10orf88, C10orf90, C10orf95, C11orf16, C11orf24, C11orf40, C11orf42, C11ORF48, C11orf52, C11orf58, C11orf65, C11orf68, C11orf71, C11orf87, C12orf42, C12orf43, C12orf57, C12orf60, C12orf76, C14orf119, C14orf180, C14ORF181,
C14orf39, C14orf93, C15orf32, C15orf40, C16orf46, C16orf54, C16orf78, C16orf86, C16orf89, C17orf58, C17orf75, C17orf78, C18ORF21, C18orf32, C18orf54, C19orf12, C19orf18, C19orf25, C19orf33, C19orf44, C19orf47, C19orf48P, C19orf53, C1D, C1GALT1,
C1GALT1C1, C1orf105, C1orf115, C1orf116, C1orf122, C1orf141, C1orf146, C1orf159, C1orf162, C1orf174, C1orf198, C1orf21, C1orf210, C1orf216, C1orf35, C1orf50, C1orf52, C1orf53, C1orf54, C1orf56, C1orf74, C1orf87, C1orf94, C1QA, C1QB,
C1QBP, C1QC, C1QL1, C1QL3, C1QL4, C1QTNF1, C1QTNF2, C1QTNF3, C1QTNF4, C1QTNF6, C1QTNF7, C1QTNF8, C1R, C1RL, C1S, C2, C20orf141, C20orf144, C20orf173, C20orf203, C20orf204, C20orf96, C21orf58, C21orf91, C22orf15,
C22orf23, C22orf31, C22orf42, C22orf46P, C2CD2, C2CD2L, C2CD3, C2CD4A, C2CD4B, C2CD5, C2orf15, C2orf42, C2orf66, C2orf68, C2orf69, C2orf76, C3, C3AR1, C3orf18, C3orf22, C3orf36, C3orf38, C3orf52, C3orf62, C3orf70,
C4B, C4BPA, C4BPB, C4orf17, C4orf33, C4orf36, C4orf46, C4orf50, C5, C5AR1, C5AR2, C5orf15, C5orf22, C5orf24, C5orf34, C5orf46, C6, C6orf118, C6orf120, C6orf136, C6orf15, C6ORF15_2, C6orf163, C6orf47, C6orf58,
C6orf62, C6orf89, C7, C7orf25, C7orf33, C8A, C8B, C8G, C8orf33, C8orf34, C8orf44, C8orf48, C8orf58, C8orf76, C8orf82, C9, C9orf152, C9orf153, C9orf163, C9orf40, C9orf43, C9orf50, C9orf72, C9orf78, C9orf85,
CA1, CA10, CA11, CA12, CA13, CA14, CA2, CA3, CA4, CA5A, CA5B, CA6, CA7, CA8, CA9, CAAP1, CAB39, CAB39L, CABCOCO1, CABIN1, CABLES1, CABLES2, CABP1, CABP2, CABP4,
CABP5, CABP7, CABS1, CABYR, CACFD1, CACHD1, CACNA1A, CACNA1B, CACNA1C, CACNA1D, CACNA1E, CACNA1F, CACNA1G, CACNA1H, CACNA1I, CACNA1S, CACNA2D1, CACNA2D2, CACNA2D3, CACNA2D4, CACNB1, CACNB2, CACNB3, CACNB4, CACNG1,
CACNG2, CACNG3, CACNG4, CACNG5, CACNG6, CACNG7, CACNG8, CACUL1, CACYBP, CAD, CADM1, CADM2, CADM3, CADM4, CADPS, CADPS2, CAGE1, CALB1, CALB2, CALCA, CALCB, CALCOCO1, CALCOCO2, CALCR, CALCRL,
CALD1, CALHM1, CALHM2, CALHM3, CALHM4, CALHM5, CALHM6, CALM1, CALM2, CALM3, CALML3, CALML4, CALML5, CALML6, CALN1, CALR, CALR3, CALU, CALY, CAMK1, CAMK1D, CAMK1G, CAMK2A, CAMK2B, CAMK2D,
CAMK2G, CAMK2N1, CAMK2N2, CAMK4, CAMKK1, CAMKK2, CAMKMT, CAMKV, CAMLG, CAMP, CAMSAP1, CAMSAP2, CAMTA1, CAMTA2, CAND1, CANT1, CANX, CAP1, CAP2, CAPG, CAPN1, CAPN10, CAPN11, CAPN12, CAPN13,
CAPN15, CAPN2, CAPN3, CAPN5, CAPN6, CAPN7, CAPN9, CAPNS1, CAPRIN1, CAPRIN2, CAPS, CAPS2, CAPSL, CAPZA1, CAPZA2, CAPZA3, CAPZB, CARD10, CARD11, CARD14, CARD16, CARD19, CARD6, CARD8, CARD9,
CARF, CARHSP1, CARINH, CARM1, CARMIL1, CARMIL2, CARMIL3, CARNMT1, CARS1, CARS2, CARTPT, CASC2, CASC3, CASD1, CASK, CASKIN1, CASKIN2, CASP1, CASP10, CASP14, CASP2, CASP3, CASP4, CASP5, CASP6,
CASP7, CASP8, CASP8AP2, CASP9, CASQ2, CASR, CASS4, CAST, CASZ1, CAT, CATIP, CATSPER1, CATSPER2, CATSPER3, CATSPER4, CATSPERB, CATSPERD, CATSPERE, CATSPERG, CATSPERT, CAV1, CAV2, CAV3, CAVIN1, CAVIN2,
CAVIN3, CAVIN4, CBARP, CBFA2T2, CBFA2T3, CBFB, CBL, CBLB, CBLC, CBLIF, CBLL1, CBLL2, CBLN1, CBLN2, CBLN4, CBR1, CBR3, CBR4, CBS, CBX1, CBX2, CBX3, CBX4, CBX5, CBX6,
CBX7, CBX8, CBY1, CBY2, CC2D1A, CC2D1B, CC2D2A, CC2D2B, CCAR1, CCAR2, CCBE1, CCDC102A, CCDC102B, CCDC106, CCDC107, CCDC110, CCDC112, CCDC116, CCDC117, CCDC12, CCDC120, CCDC121, CCDC122, CCDC124, CCDC125,
CCDC126, CCDC127, CCDC134, CCDC136, CCDC138, CCDC14, CCDC140, CCDC141, CCDC142, CCDC144NL, CCDC146, CCDC148, CCDC149, CCDC15, CCDC150, CCDC152, CCDC157, CCDC158, CCDC167, CCDC17, CCDC170, CCDC171, CCDC172, CCDC174, CCDC178,
CCDC18, CCDC180, CCDC181, CCDC184, CCDC185, CCDC186, CCDC190, CCDC191, CCDC197, CCDC198, CCDC22, CCDC24, CCDC25, CCDC27, CCDC28A, CCDC28B, CCDC3, CCDC32, CCDC33, CCDC34, CCDC38, CCDC42, CCDC43, CCDC47, CCDC50,
CCDC51, CCDC54, CCDC57, CCDC59, CCDC6, CCDC60, CCDC62, CCDC63, CCDC66, CCDC68, CCDC69, CCDC7, CCDC70, CCDC71, CCDC73, CCDC74A, CCDC74B, CCDC77, CCDC78, CCDC8, CCDC80, CCDC81, CCDC82, CCDC83, CCDC85B,
CCDC86, CCDC87, CCDC88A, CCDC88B, CCDC89, CCDC9, CCDC90B, CCDC91, CCDC92, CCDC93, CCDC97, CCDC9B, CCER1, CCHCR1, CCIN, CCK, CCKAR, CCKBR, CCL1, CCL11, CCL13, CCL15, CCL16, CCL17, CCL18,
CCL19, CCL2, CCL20, CCL21, CCL23, CCL24, CCL25, CCL26, CCL28, CCL3, CCL3L1, CCL4, CCL4L2, CCL5, CCL7, CCL8, CCM2, CCM2L, CCN1, CCN2, CCN3, CCN4, CCN5, CCN6, CCNA1,
CCNA2, CCNB1, CCNB1IP1, CCNB2, CCNB3, CCNC, CCND1, CCND2, CCND3, CCNDBP1, CCNE1, CCNE2, CCNF, CCNG1, CCNG2, CCNH, CCNI, CCNJ, CCNJL, CCNK, CCNL1, CCNO, CCNP, CCNQ, CCNT1,
CCNT2, CCNY, CCNYL1, CCR1, CCR10, CCR2, CCR3, CCR4, CCR5, CCR6, CCR7, CCR8, CCR9, CCRL2, CCS, CCSAP, CCSER1, CCT2, CCT3, CCT4, CCT5, CCT6A, CCT6B, CCT7, CCT8,
CCT8L2, CCZ1B, CD101, CD109, CD151, CD160, CD163, CD163L1, CD164, CD164L2, CD177, CD180, CD19, CD1A, CD1B, CD1C, CD1D, CD1E, CD2, CD200, CD200R1, CD200R1L, CD207, CD209, CD22,
CD226, CD244, CD247, CD248, CD24P4, CD27, CD274, CD276, CD28, CD2AP, CD2BP2, CD300A, CD300C, CD300E, CD300LB, CD300LD-AS1, CD300LF, CD300LG, CD302, CD320, CD33, CD34, CD36, CD37, CD38,
CD3D, CD3E, CD3G, CD4, CD40, CD40LG, CD44, CD46, CD48, CD5, CD52, CD53, CD55, CD58, CD59, CD5L, CD6, CD63, CD68, CD69, CD7, CD70, CD72, CD74, CD79A,
CD79B, CD80, CD81, CD82, CD83, CD84, CD86, CD8A, CD8B, CD9, CD93, CD96, CD99, CD99L2, CDA, CDADC1, CDAN1, CDC123, CDC14A, CDC14B, CDC16, CDC20, CDC20B, CDC23, CDC25A,
CDC25B, CDC25C, CDC26, CDC27, CDC34, CDC37, CDC37L1, CDC40, CDC42, CDC42BPA, CDC42BPG, CDC42EP1, CDC42EP2, CDC42EP3, CDC42EP4, CDC42EP5, CDC42SE1, CDC42SE2, CDC45, CDC50A, CDC50B, CDC5L, CDC6, CDC7, CDC73,
CDCA2, CDCA3, CDCA4, CDCA5, CDCA7, CDCA7L, CDCA8, CDCP1, CDCP2, CDH1, CDH10, CDH11, CDH12, CDH13, CDH15, CDH16, CDH17, CDH18, CDH19, CDH2, CDH20, CDH22, CDH23, CDH24, CDH26,
CDH3, CDH4, CDH5, CDH6, CDH7, CDH8, CDH9, CDHR1, CDHR2, CDHR3, CDHR4, CDHR5, CDIN1, CDIP1, CDIPT, CDK1, CDK10, CDK11A, CDK12, CDK13, CDK14, CDK15, CDK16, CDK17, CDK18,
CDK19, CDK2, CDK20, CDK2AP1, CDK2AP2, CDK4, CDK5, CDK5R1, CDK5R2, CDK5RAP1, CDK5RAP2, CDK5RAP3, CDK6, CDK7, CDK8, CDK9, CDKAL1, CDKL1, CDKL2, CDKL3, CDKL4, CDKL5, CDKN1A, CDKN1B, CDKN1C,
CDKN2A, CDKN2AIP, CDKN2B, CDKN2C, CDKN2D, CDKN3, CDNF, CDO1, CDON, CDR1, CDR2, CDR2L, CDRT15, CDRT15P3, CDRT4, CDS1, CDS2, CDSN, CDT1, CDV3, CDX1, CDX2, CDX4, CDY1B, CDY2A,
CDYL, CDYL2, CEACAM1, CEACAM19, CEACAM20, CEACAM21, CEACAM3, CEACAM4, CEACAM5, CEACAM6, CEACAM7, CEACAM8, CEBPA, CEBPB, CEBPE, CEBPG, CEBPZ, CEL, CELA1, CELA2A, CELA2B, CELA3A, CELF1, CELF2, CELF3,
CELF5, CELF6, CELSR1, CELSR2, CELSR3, CEMIP, CEMIP2, CENATAC, CEND1, CENPA, CENPBD1P, CENPC, CENPE, CENPF, CENPH, CENPI, CENPK, CENPL, CENPM, CENPN, CENPO, CENPP, CENPQ, CENPS, CENPT,
CENPU, CENPV, CENPW, CEP104, CEP112, CEP120, CEP126, CEP128, CEP131, CEP135, CEP15, CEP152, CEP162, CEP164, CEP170, CEP170B, CEP19, CEP192, CEP20, CEP250, CEP290, CEP350, CEP41, CEP44, CEP55,
CEP57, CEP57L1, CEP63, CEP68, CEP70, CEP72, CEP76, CEP83, CEP85, CEP85L, CEP89, CEP95, CEP97, CEPT1, CER1, CERCAM, CERK, CERKL, CERS2, CERS3, CERS4, CERS5, CERS6, CERT1, CES1,
CES2, CES3, CES4A, CES5A, CETN1, CETN2, CETN3, CETP, CFAP100, CFAP107, CFAP119, CFAP126, CFAP141, CFAP157, CFAP161, CFAP184, CFAP20, CFAP206, CFAP20DC, CFAP251, CFAP263, CFAP298, CFAP299, CFAP300, CFAP36,
CFAP410, CFAP418, CFAP43, CFAP44, CFAP46, CFAP47, CFAP52, CFAP53, CFAP54, CFAP58, CFAP61, CFAP65, CFAP68, CFAP69, CFAP70, CFAP77, CFAP91, CFAP95, CFB, CFC1B, CFD, CFDP1, CFH, CFHR2, CFHR3,
CFHR4, CFHR5, CFL1, CFL2, CFLAR, CFP, CFTR, CGA, CGAS, CGB2, CGB3, CGB5, CGB7, CGGBP1, CGN, CGNL1, CGREF1, CGRRF1, CH25H, CHAC1, CHAC2, CHAD, CHAF1A, CHAF1B, CHAMP1,
CHAT, CHCHD1, CHCHD10, CHCHD2, CHCHD3, CHCHD4, CHCHD5, CHCHD6, CHCHD7, CHCT1, CHD1, CHD1L, CHD2, CHD3, CHD4, CHD5, CHD6, CHD7, CHD8, CHD9, CHDH, CHEK1, CHEK2, CHERP, CHFR

Study: PMID:19341462
